# LHX9 (LIM homeobox 9)

Organism: Homo sapiens
Source: ChEA3 tissue library, circulatory
Content: genes co-expressed with the factor in samples of this tissue

Co-expressed genes (300):
OSR1, GREM2, EPHA5, SLC25A15P4, PDE1A, TMEM229A, PPP1R1B, ROR1, STMN2, UBE2E2, RP11-393M18.5, DNM1P17, MSX2, XAGE2, MARK2P14, OR10T1P, KCNA4, C20orf141, SOD3, RP11-57A19.6, STS, XXBAC-BPG116M5.17, LRRN4CL, PENK, TMEM196,
TRIM51JP, CFHR5, RP11-131M6.1, LURAP1L, HPD, PODN, ENOX1, CPZ, IL20RA, UNC5D, MTND4P20, C1orf198, EPPIN-WFDC6, CMKLR2, RPS23P3, EYA2, CCNYL1, TAFA5, PROS1, IGKV1OR1-1, SPINT5P, PRR16, SERPING1, IL7, PARP4P3,
PPY, RAD23B, ANKRD13A, CNTN5, CEMIP, FGF9, FZD1, SLIT3, ABHD17C, RP11-216F5.1, ADRA2A, CPA1, CFH, TAAR9, CCDC80, GCNT4, TSEN15, FAIM2, CPA5, LMO4, GAS1, NADK2, SERPINF1, HSPB6, OR8B5P,
PKDCC, RP11-597M17.3, SH2D4A, CFAP300, BMI1, SPDYE14, SNAI2, PRPS2, FBLN2, SERPINE2, MYBPH, OLFML3, BST1, RP11-467I20.4, RP11-326L17.1, BICC1, ADH5, ACVR2A, MAPK10, PSG5, ADH1C, AZGP1P1, INSYN1, ATF5, TNXB,
RAB3IL1, ALDH9A1, FRMPD4, KCND2, CRLF1, PGRMC2, OR13G1, BIRC7, MYOC, RP11-62C3.10, OR7E102P, C1R, DTD2, CARMIL1, KCNIP3, BOC, RP1-69E11.3, VAPA, NT5C1B, TBX18, C8orf89, C1S, AXIN2, SVEP1, PRSS30P,
ARHGEF4, TBX15, STARD5, PCOLCE, IL1R1, SPIN3, C4orf46, FANK1, TMEM119, VLDLR, CYTH3, TUB, TCEA1, PTGIS, HIGD1AP18, DYNLL2, SLC17A2, CTD-3244O18.5, RP11-369J21.13, NKD2, FAM149A, PIGX, JDP2, VIT, ROR2,
ITGBL1, SEH1L, TRH, GGTLC4P, SYNC, OR13J1, EPYC, SIX1, EHBP1, STMP1, RP11-475I24.1, AP3S1, HDDC2, DRD1, VGLL3, CR392000.1, ADAMTS3, NDFIP2, LCNL1, MEST, ARID5B, ARHGAP20, WNT2, ASB5, TRAM1,
RAP2CP1, NFE2, SLC1A7, HEG1, SPOCK3, ART5, SAR1A, ADGRD1, CACNB4, ADORA2BP1, TMEM198, SNHG32, RP11-65B7.2, NFIX, NRBF2P2, COL1A1, KRT38, NT5C2, CD248, GPR78, RSPO4, PTX3, ARL4D, ERICH2, HIGD1AP11,
BACE1, PRRX1, MTCO1P30, KDELR2, TTC8, SYNDIG1, C5orf15, PRRT4, HSPB2-C11orf52, UBL4B, C22orf31, RCC2P1, SEPTIN7, BTF3L4, RARRES2P4, EMILIN2, RP11-259P15.4, GSTA1, SEC22B, METTL24, FKBP7, RP5-1024G6.9, CTAGE1, MAP6, RIOX2,
NGF, ADH1A, LRTM1, DENND10, AC234582.1, FAM3C, KYAT3, CFAP95, TTC9, SERPINB12, PIGQP1, ARNT2, DOK5, EIF5A2, PPIC, PNMA3, AMMECR1, FKBP9, OR2A25, TUBB3P2, PSAT1, RAB31, ECM1, COPZ2, FMOD,
LIMA1, C1orf53, OSBPL8, KAZALD1, LINC03041, ANOS1, PKDREJ, C6orf132, KCND3, EPHB3, ALPK2, DAB1, PTPRQ, GSTA3, SECTM1, DCN, B4GALT4, GSC, LLNLR-271C9.1, DLG3, EDA2R, PCBP3, AF146191.1, FMO1, UGDH,
IL20RB, VDR, VASN, MXRA8, UNC13A, ISLR, COL1A2, PLPP3, INHA, EN1, MMP23A, PCDHGC3, NOVA1, HYDIN2, PDGFD, SMIM19, SERPINB4, HEPH, ASS1, KRT43P, SLC6A9, ATF1, SORCS2, KLHL10, FBXL17
